# skbr3

Organism: Homo sapiens
Source: Harmonizome dataset GeneRIF Biological Term Annotations
Set type: biological term
Association: gene-biological term associations from literature-supported statements describing functions of genes
Measurement: association by literature curation

Genes (18):
CDK10, EGF, EGR1, ERBB2, ESR1, ESRRA, GDF15, GPER1, JAK3, LGALS3, MAPK1, MCAM, MMP9, NRG1, PIN1, PTAFR, SMAD7, STAT3
